aldehyde dehydrogenase (NAD+) activity
Escherichia coli K-12, Gene Ontology annotations

Catalysis of the reaction: an aldehyde + H2O + NAD+ = a carboxylate + 2 H+ + NADH.

Identifier: GO:0004029
Parent terms: is a aldehyde dehydrogenase [NAD(P)+] activity
Child terms with annotated genes: L-glutamate gamma-semialdehyde dehydrogenase (NAD+) activity (1); succinate-semialdehyde dehydrogenase (NAD+) activity (5); betaine-aldehyde dehydrogenase (NAD+) activity (2); lactaldehyde dehydrogenase (NAD+) activity (1); phenylacetaldehyde dehydrogenase (NAD+) activity (1); aminobutyraldehyde dehydrogenase (NAD+) activity (2); succinylglutamate-semialdehyde dehydrogenase (NAD+) activity (1); 4-hydroxyphenylacetaldehyde dehydrogenase (NAD+) activity (1); glycolaldehyde dehydrogenase (NAD+) activity (1); fatty aldehyde dehydrogenase (NAD+) activity (1)
Aspect: molecular function
Evidence codes: EXP inferred from experiment; IBA biological aspect of ancestor; IDA direct assay; IEA electronic annotation; IMP mutant phenotype

Genes annotated directly (6):
- aldB (aldehyde dehydrogenase B): enables, IDA PMID:15659684
- astD (aldehyde dehydrogenase): enables, IDA PMID:15808744; IBA
- eutE (acetaldehyde dehydrogenase (acetylating) EutE): enables, IMP PMID:21832992; IBA
- patD (gamma-aminobutyraldehyde dehydrogenase): enables, IDA PMID:30498244; IBA; IEA
- puuC (gamma-glutamyl-gamma-aminobutyraldehyde dehydrogenase): enables, EXP PMID:15590624; EXP PMID:18668238; IBA; IEA
- yeeZ (putative epimerase YeeZ): enables, IBA

Further genes annotated to more specific terms (7):
aldA, betA, betB, feaB, gabD, putA, sad
